Gene list: bladder carcinoma in situ
Species: Homo sapiens
Database: Harmonizome dataset DISEASES Text-mining Gene-Disease Association Evidence Scores
Set type: disease
Association: gene-disease associations from automated text-mining of biomedical literature
Measurement: association by text-mining

Genes (11):
UPK2 NBL1 ELAVL3 MIR221 CCND3 MIB1 CD68 KRT19 CDKN2A KRT7 TP53
